GASTROINTESTINAL SYSTEM DISEASE
Homo sapiens, Enrichr library Jensen DISEASES Curated 2025

Set type: genes associated with a disease
Resource: http://diseases.jensenlab.org/

Genes (146):
- ABCA2 (ATP binding cassette subfamily A member 2)
- ABCB1 (ATP binding cassette subfamily B member 1)
- ABCB11 (ATP binding cassette subfamily B member 11)
- ABCB4 (ATP binding cassette subfamily B member 4)
- ABCC2 (ATP binding cassette subfamily C member 2)
- ABCG5 (ATP binding cassette subfamily G member 5)
- ABCG8 (ATP binding cassette subfamily G member 8)
- ACP4 (acid phosphatase 4)
- ACTG2 (actin gamma 2, smooth muscle)
- AKR1D1 (aldo-keto reductase family 1 member D1)
- AMACR (alpha-methylacyl-CoA racemase)
- AMBN (ameloblastin)
- AMELX (amelogenin X-linked)
- AMTN (amelotin)
- APC (APC regulator of Wnt signaling pathway)
- APOC3 (apolipoprotein C3)
- ARAF (A-Raf proto-oncogene, serine/threonine kinase)
- ARID1A (AT-rich interaction domain 1A)
- ATG16L1 (autophagy related 16 like 1)
- ATP8B1 (ATPase phospholipid transporting 8B1)
- BAP1 (BRCA1 associated deubiquitinase 1)
- BMPR1A (bone morphogenetic protein receptor type 1A)
- BRAF (B-Raf proto-oncogene, serine/threonine kinase)
- BRCA1 (BRCA1 DNA repair associated)
- BRCA2 (BRCA2 DNA repair associated)
- CDH1 (cadherin 1)
- CDK6 (cyclin dependent kinase 6)
- CNNM4 (cyclin and CBS domain divalent metal cation transport mediator 4)
- CTNNA1 (catenin alpha 1)
- CYP7B1 (cytochrome P450 family 7 subfamily B member 1)
- DLX3 (distal-less homeobox 3)
- DSPP (dentin sialophosphoprotein)
- ECE1 (endothelin converting enzyme 1)
- EDN3 (endothelin 3)
- EDNRB (endothelin receptor type B)
- EGFR (epidermal growth factor receptor)
- ENAM (enamelin)
- ERBB3 (erb-b2 receptor tyrosine kinase 3)
- FAM20A (FAM20A golgi associated secretory pathway pseudokinase)
- FGFR2 (fibroblast growth factor receptor 2)
- FLNA (filamin A)
- GCKR (glucokinase regulator)
- GDNF (glial cell derived neurotrophic factor)
- GNAS (GNAS complex locus)
- GPR68 (G protein-coupled receptor 68)
- HLA-DQA1 (major histocompatibility complex, class II, DQ alpha 1)
- HLA-DQB1 (major histocompatibility complex, class II, DQ beta 1)
- HLA-DRB1 (major histocompatibility complex, class II, DR beta 1)
- HSD3B7 (hydroxy-delta-5-steroid dehydrogenase, 3 beta- and steroid delta-isomerase 7)
- IDH1 (isocitrate dehydrogenase (NADP(+)) 1)
- IDH2 (isocitrate dehydrogenase (NADP(+)) 2)
- IL10 (interleukin 10)
- IL10RA (interleukin 10 receptor subunit alpha)
- IL10RB (interleukin 10 receptor subunit beta)
- IL12B (interleukin 12B)
- IL23R (interleukin 23 receptor)
- IRF5 (interferon regulatory factor 5)
- IRGM (immunity related GTPase M)
- ITGB6 (integrin subunit beta 6)
- JAG1 (jagged canonical Notch ligand 1)
- JAK2 (Janus kinase 2)
- KIF12 (kinesin family member 12)
- KIFBP (kinesin family binding protein)
- KIT (KIT proto-oncogene, receptor tyrosine kinase)
- KLK4 (kallikrein related peptidase 4)
- KMT2C (lysine methyltransferase 2C)
- KRAS (KRas proto-oncogene, GTPase)
- L1CAM (L1 cell adhesion molecule)
- LAMA2 (laminin subunit alpha 2)
- LAMB3 (laminin subunit beta 3)
- LMOD1 (leiomodin 1)
- LRRK2 (leucine rich repeat kinase 2)
- LTBP3 (latent transforming growth factor beta binding protein 3)
- MBOAT7 (membrane bound acylglycerophosphatidylinositol O-acyltransferase MBOAT7)
- MET (MET proto-oncogene, receptor tyrosine kinase)
- MMP20 (matrix metallopeptidase 20)
- MUC2 (mucin 2, oligomeric mucus/gel-forming)
- MUTYH (mutY DNA glycosylase)
- MYH11 (myosin heavy chain 11)
- MYLK (myosin light chain kinase)
- MYO5B (myosin VB)
- NDC80 (NDC80 kinetochore complex component)
- NF1 (neurofibromin 1)
- NOD2 (nucleotide binding oligomerization domain containing 2)
- NOTCH2 (notch receptor 2)
- NR1H4 (nuclear receptor subfamily 1 group H member 4)
- NRAS (NRAS proto-oncogene, GTPase)
- NRG1 (neuregulin 1)
- NRG3 (neuregulin 3)
- NRTN (neurturin)
- ODAPH (odontogenesis associated phosphoprotein)
- PBRM1 (polybromo 1)
- PCDHA13 (protocadherin alpha 13)
- PDGFRA (platelet derived growth factor receptor alpha)
- PEG3 (paternally expressed 3)
- PEX1 (peroxisomal biogenesis factor 1)
- PEX6 (peroxisomal biogenesis factor 6)
- PIK3CA (phosphatidylinositol-4,5-bisphosphate 3-kinase catalytic subunit alpha)
- PNPLA3 (patatin like domain 3, 1-acylglycerol-3-phosphate O-acyltransferase)
- PSKH1 (protein serine kinase H1)
- PTEN (phosphatase and tensin homolog)
- PTPN2 (protein tyrosine phosphatase non-receptor type 2)
- PTPN3 (protein tyrosine phosphatase non-receptor type 3)
- RADIL (Rap associating with DIL domain)
- RB1 (RB transcriptional corepressor 1)
- RELT (RELT TNF receptor)
- RET (ret proto-oncogene)
- RNF43 (ring finger protein 43)
- ROBO2 (roundabout guidance receptor 2)
- ROGDI (rogdi atypical leucine zipper)
- SAA1 (serum amyloid A1)
- SAA2 (serum amyloid A2)
- SACK1H (scaffolding CK1 anchoring protein H)
- SDHA (succinate dehydrogenase complex flavoprotein subunit A)
- SDHB (succinate dehydrogenase complex iron sulfur subunit B)
- SDHC (succinate dehydrogenase complex subunit C)
- SDHD (succinate dehydrogenase complex subunit D)
- SEMA3C (semaphorin 3C)
- SEMA3D (semaphorin 3D)
- SEMA7A (semaphorin 7A (JohnMiltonHagen blood group))
- SLC10A7 (solute carrier family 10 member 7)
- SLC13A5 (solute carrier family 13 member 5)
- SLC22A4 (solute carrier family 22 member 4)
- SLC22A5 (solute carrier family 22 member 5)
- SLC24A4 (solute carrier family 24 member 4)
- SLC25A13 (solute carrier family 25 member 13)
- SLC51A (solute carrier family 51 member A)
- SMAD4 (SMAD family member 4)
- SOX10 (SRY-box transcription factor 10)
- SP6 (Sp6 transcription factor)
- STAT3 (signal transducer and activator of transcription 3)
- STK11 (serine/threonine kinase 11)
- STX3 (syntaxin 3)
- TERT (telomerase reverse transcriptase)
- TJP2 (tight junction protein 2)
- TM6SF2 (transmembrane 6 superfamily member 2)
- TP53 (tumor protein p53)
- TRIB1 (tribbles pseudokinase 1)
- TSC1 (TSC complex subunit 1)
- TYK2 (tyrosine kinase 2)
- USP53 (ubiquitin specific peptidase 53)
- VPS33B (VPS33B late endosome and lysosome associated)
- VPS50 (VPS50 subunit of EARP/GARPII complex)
- WDR72 (WD repeat domain 72)
- ZEB2 (zinc finger E-box binding homeobox 2)
- ZFYVE19 (zinc finger FYVE-type containing 19)
